# heterochromatin

Organism: Candida albicans SC5314
Source: Gene Ontology annotations
Aspect: cellular component
Evidence codes: IEA electronic annotation; ISS sequence or structural similarity

A compact and highly condensed form of chromatin that is refractory to transcription.

Genes annotated directly (1):
- COB: located in, ISS PMID:15449175

Genes annotated directly: located in, IEA (8):
BRN1, C1_06760C_A, CAALFM_C405230CA, CAALFM_CR03940WA, HHT2, HHT21, NUP85, UBC9

Further genes annotated to more specific terms (19):
APC1 CAALFM_C101590CA CAALFM_C105750CA CAALFM_C405340WA CAALFM_C407220CA CAALFM_CR06450WA ESA1 ESC4 HDA1 HST1 HST2 HST3 HTA1 PDS5 PIF1 PST3 RRP6 SIN3 SPT6

Identifier: GO:0000792
Synonyms: transcriptionally inactive chromatin; transcriptionally silent chromatin
Parent terms: is a chromatin
Child terms with annotated genes: pericentric heterochromatin (16); mating-type region heterochromatin (11); rDNA heterochromatin (8); heterochromatin island (3)
